microRNA set: NONMMUG031469
Species: Mus musculus
Database: miEAA, NPInter mature

microRNAs (3):
mmu-miR-182-5p mmu-miR-423-3p mmu-miR-31-5p
